# mir503

Organism: Homo sapiens
Source: Harmonizome dataset GeneRIF Biological Term Annotations
Set type: biological term
Association: gene-biological term associations from literature-supported statements describing functions of genes
Measurement: association by literature curation

microRNA 503. microRNAs (miRNAs) are short (20-24 nt) non-coding RNAs that are involved in post-transcriptional regulation of gene expression in multicellular organisms by affecting both the stability and translation of mRNAs. miRNAs are transcribed by RNA polymerase II as part of capped and polyadenylated primary transcripts (pri-miRNAs) that can be either protein-coding or non-coding. The primary transcript is cleaved by the Drosha ribonuclease III enzyme to produce an approximately 70-nt stem-loop precursor miRNA (pre-miRNA), which is further cleaved by the cytoplasmic Dicer ribonuclease to generate the mature miRNA and antisense miRNA star (miRNA*) products. The mature miRNA is incorporated into a RNA-induced silencing complex (RISC), which recognizes target mRNAs through imperfect base pairing with the miRNA and most commonly results in translational inhibition or destabilization of the target mRNA. The RefSeq represents the predicted microRNA stem-loop. [provided by RefSeq, Sep 2009] (NCBI Entrez Gene Database, 574506)

Genes (18):
ARHGEF19, BCL2, CCND1, CCND3, CD40, E2F3, FANCA, FBXW7, FGF2, IGF1R, MIR155, MIR182, MIR19A, MIR424, MIR503, THRB, TNFRSF11A, VEGFA
